# PMC7299312-pgen.1008601.s013.xlsx-UP E P NUP Endo 1 EndoIV-Unnamed 12

Organism: Homo sapiens
Source: Enrichr library Rummagene signatures
Set type: gene sets mined from supplementary tables of open-access papers
Resource: https://rummagene.com/

Labelled up (32):
- ACER3 (alkaline ceramidase 3)
- B3GNT5 (UDP-GlcNAc:betaGal beta-1,3-N-acetylglucosaminyltransferase 5)
- CACNB2 (calcium voltage-gated channel auxiliary subunit beta 2)
- CHSY3 (chondroitin sulfate synthase 3)
- CPZ (carboxypeptidase Z)
- FBLN1 (fibulin 1)
- GRN (granulin precursor)
- INPP5A (inositol polyphosphate-5-phosphatase A)
- IQCK (IQ motif containing K)
- JAK2 (Janus kinase 2)
- KALRN (kalirin RhoGEF kinase)
- KLF4 (KLF transcription factor 4)
- LIPA (lipase A, lysosomal acid type)
- LONRF1 (LON peptidase N-terminal domain and ring finger 1)
- MAF (MAF bZIP transcription factor)
- MCUR1 (mitochondrial calcium uniporter regulator 1)
- MDFIC (MyoD family inhibitor domain containing)
- PDGFRA (platelet derived growth factor receptor alpha)
- PID1 (phosphotyrosine interaction domain containing 1)
- RNF144A (ring finger protein 144A)
- SAMHD1 (SAM and HD domain containing deoxynucleoside triphosphate triphosphohydrolase 1)
- SERPINF1 (serpin family F member 1)
- STARD5 (StAR related lipid transfer domain containing 5)
- TCEAL1 (transcription elongation factor A like 1)
- TGFBR2 (transforming growth factor beta receptor 2)
- TGFBR3 (transforming growth factor beta receptor 3)
- TMBIM1 (transmembrane BAX inhibitor motif containing 1)
- TMEM14A (transmembrane protein 14A)
- TRPC4 (transient receptor potential cation channel subfamily C member 4)
- UGP2 (UDP-glucose pyrophosphorylase 2)
- VGLL3 (vestigial like family member 3)
- ZDHHC7 (zDHHC palmitoyltransferase 7)

Study: PMC7299312
